GO term: sperm flagellum
Species: Caenorhabditis elegans
Database: Gene Ontology annotations
Description: A microtubule-based flagellum (or cilium) that is part of a sperm, a mature male germ cell that develops from a spermatid.
Identifier: GO:0036126
Synonyms: sperm cilium; sperm tail
Parent terms: is a 9+2 motile cilium
Aspect: cellular component
Evidence codes: IBA biological aspect of ancestor; IEA electronic annotation

Genes annotated directly (4):
- cfap-20 (Cilia- and flagella-associated protein 20): is active in, IBA
- dnj-13 (DnaJ homolog subfamily B member 13): located in, IEA
- H03A11.2 (NLPC_P60 domain-containing protein): is active in, IBA
- T08G11.3 (uncharacterized protein): is active in, IBA
